ZNF548 (zinc finger protein 548)
Homo sapiens, ChEA3 tissue library, lymphatic

Content: genes co-expressed with the factor in samples of this tissue

Co-expressed genes (300):
IRAK4, NKTR, ZNF655, IKZF5, SFI1, CYTH1, ERMN, NLRP1, FNBP4, RNF19A, WIPF1, BTN3A1, JMJD7-PLA2G4B, ZNF600, EMB, CLK1, ZBTB25, OFD1, P2RY10, MTERF4, ZNF224, CXCR4, ZNF211, ZNF266, CCDC88C,
FCHSD1, STX16-NPEPL1, PPP2R5C, ZBTB14, CBX3P2, INTS6L, CYLD, ZBTB40, MPHOSPH8, EZH1, RBL2, PCNX2, PHF11, PRPF38B, HELB, CASP8, TRAF1, CLEC2D, BTN3A3, RSRP1, LPIN1, UBAP1L, AP000347.2, LINS1, TRMT10B,
RP11-835E18.4, GVINP1, TMEM116, CNOT6L, RP11-213G2.3, IKBKB, BTN2A1, BICRAL, SIDT1, ZCCHC8, RABL2B, SRSF7, PBXIP1, PIK3IP1, SPOCK2, NAA16, N4BP2L1, SLC4A5, ERCC5, ZNF37BP, PARVG, CWC25, PLCH2, MLLT6, ZNF831,
RUNX3, HCG4P11, NLRC3, RP11-488L18.4, MTRF1, DENND1C, ZNF558, KAT2B, ITSN2, TRIM66, PCSK7, CXorf38, CREBZF, MED28, MTX3, RP11-686D22.10, RP13-93L13.1, CDC42SE1, SARAF, KANSL3, ARHGEF1, GOLGA2P5, DDX5, BTG1, VMAC,
PIANP, PLA2G6, HLA-F, ENTPD4, TRIM22, SLAMF6, TRIM52, CCDC66, DNHD1, AC093162.5, ZNF394, SETDB2, RHD, TRAF5, ZMAT1, CLK4, STX16, POLG2, DNAH1, MFSD8, KDM2A, MARCHF9, CDKN1B, DEF6, ARHGAP45,
TTC14, EML4, AKNA, MIS12, PYHIN1, TUBGCP6, GPR155, NLRC5, PTPRC, ANO9, RNF44, SF1, SLFN14, CEP95, MAGEE1, PNISR, ALOX12, DIP2A, SF3B1, ITK, TRAF3IP3, HSD17B7P2, PHF12, NLGN3, ALG13,
IKZF1, PRSS53, YTHDC1, HNRNPA1L2, ZNF317, RRN3P1, SETD4, ZNF700, MALT1, AHSA2P, ANKMY1, PPP4R3A, RORA, VAMP2, RASA3, BICDL1, KDM4C, HPS4, RP11-632K20.7, EVI2A, MYSM1, ELF1, GPRASP1, SECISBP2, TRAV12-3,
MSL3, TRMO, CCNT2, RNF166, ETS1, FAM13B, MAP3K14, GOLGA8B, OR52N4, MECP2, TSPYL2, TC2N, OGA, RPAIN, RHOH, OGT, HMGN4, NPIPB5, CEP85L, TAGAP, IKZF3, IL7R, NDUFAF7, PHC3, KHNYN,
ZNF44, TRAV19, ZNF763, ZBED5, HEMK1, FAM78A, CBX7, SP4, RASA4CP, LAX1, EPM2AIP1, TNFSF8, NPHP3, VCPKMT, ZSCAN25, ITPRIPL1, ZNF671, ZNF33A, ZBTB11, CARF, PIK3R1, WASH5P, CC2D1B, NTN5, SP140L,
GPR132, ATP8A1, JAK3, NUP210, USPL1, P2RY8, PARP8, SPMIP8, RINL, OSBPL7, CEP120, GSDMB, PPM1B, TRIM62, ANKRA2, FCMR, SYNRG, PDE7A, FOXJ3, LUC7L, RAB39B, CLK3, ZFP36L2, TUT4, KLHL32,
TRMT13, TMEM63A, MADD, TRAV24, POU6F1, TRAV20, TTC12, DGKA, SIK3, PNMA3, EEIG1, SPG11, TRAV29DV5, EVI2B, ZMYM6, ANKRD49, ZMYM5, ANAPC4, AGAP2, CLUHP3, XPC, SYTL1, SRSF5, RP11-311P8.2, GPCPD1,
TMC8, RSRC2, ARAP2, TRBV23-1, BRD2, RP11-1094M14.8, ASTL, TRIM38, GPBP1, PRORSD1P, ANKK1, SLAIN1, LMBR1L, ZC3H12D, KDM2B, GOLGA6L9, RBM6, PPP1R15B, PRKXP1, DYNLT2, ENO2, EPC1, TRAV3, ANKHD1, TNFAIP3
